# apical dendrite (GO:0097440)

Organism: Homo sapiens
Source: miEAA, GO Annotations indirect mature

microRNAs (254):
hsa-let-7b-5p hsa-let-7c-5p hsa-miR-103a-3p hsa-miR-106a-5p hsa-miR-106b-5p hsa-miR-107 hsa-miR-1228-5p hsa-miR-1237-3p hsa-miR-1237-5p hsa-miR-1248 hsa-miR-1255a hsa-miR-1255b-5p hsa-miR-1275 hsa-miR-1286 hsa-miR-129-5p hsa-miR-1297 hsa-miR-1301-3p hsa-miR-130a-5p hsa-miR-132-3p hsa-miR-149-5p hsa-miR-151a-3p hsa-miR-154-3p hsa-miR-155-5p hsa-miR-15a-5p hsa-miR-15b-5p
hsa-miR-16-5p hsa-miR-17-5p hsa-miR-186-5p hsa-miR-18a-3p hsa-miR-1910-3p hsa-miR-1914-5p hsa-miR-193b-3p hsa-miR-195-5p hsa-miR-196a-5p hsa-miR-204-5p hsa-miR-205-5p hsa-miR-20a-5p hsa-miR-20b-5p hsa-miR-21-5p hsa-miR-211-5p hsa-miR-2113 hsa-miR-217-5p hsa-miR-218-5p hsa-miR-222-3p hsa-miR-2355-3p hsa-miR-23a-3p hsa-miR-23b-3p hsa-miR-23c hsa-miR-2467-3p hsa-miR-25-3p
hsa-miR-25-5p hsa-miR-2682-3p hsa-miR-26a-5p hsa-miR-26b-5p hsa-miR-27a-3p hsa-miR-27b-3p hsa-miR-2861 hsa-miR-298 hsa-miR-29a-3p hsa-miR-302a-3p hsa-miR-302b-3p hsa-miR-302c-3p hsa-miR-302d-3p hsa-miR-302e hsa-miR-3064-5p hsa-miR-30d-5p hsa-miR-31-5p hsa-miR-3116 hsa-miR-3148 hsa-miR-3152-3p hsa-miR-3175 hsa-miR-3191-5p hsa-miR-3194-5p hsa-miR-32-5p hsa-miR-320a-3p
hsa-miR-324-5p hsa-miR-326 hsa-miR-328-5p hsa-miR-330-5p hsa-miR-331-3p hsa-miR-335-5p hsa-miR-342-3p hsa-miR-34a-5p hsa-miR-34c-5p hsa-miR-3606-3p hsa-miR-3612 hsa-miR-3617-5p hsa-miR-363-3p hsa-miR-3652 hsa-miR-3659 hsa-miR-3665 hsa-miR-367-3p hsa-miR-3678-3p hsa-miR-3688-3p hsa-miR-3714 hsa-miR-372-3p hsa-miR-373-3p hsa-miR-377-3p hsa-miR-380-3p hsa-miR-3943
hsa-miR-3978 hsa-miR-411-5p hsa-miR-424-5p hsa-miR-425-5p hsa-miR-4254 hsa-miR-4259 hsa-miR-4282 hsa-miR-4287 hsa-miR-4310 hsa-miR-4328 hsa-miR-4430 hsa-miR-4443 hsa-miR-4463 hsa-miR-4465 hsa-miR-4469 hsa-miR-4486 hsa-miR-4488 hsa-miR-4499 hsa-miR-449a hsa-miR-449b-5p hsa-miR-4505 hsa-miR-4514 hsa-miR-455-3p hsa-miR-4641 hsa-miR-4659a-3p
hsa-miR-4659b-3p hsa-miR-4661-3p hsa-miR-4665-5p hsa-miR-4676-5p hsa-miR-4685-3p hsa-miR-4690-3p hsa-miR-4692 hsa-miR-4697-5p hsa-miR-4706 hsa-miR-4711-5p hsa-miR-4713-5p hsa-miR-4719 hsa-miR-4722-5p hsa-miR-4731-5p hsa-miR-4736 hsa-miR-4749-5p hsa-miR-4760-3p hsa-miR-4768-5p hsa-miR-4781-5p hsa-miR-485-5p hsa-miR-487a-3p hsa-miR-497-5p hsa-miR-499a-3p hsa-miR-499b-3p hsa-miR-500a-5p
hsa-miR-5010-3p hsa-miR-5047 hsa-miR-5088-3p hsa-miR-510-3p hsa-miR-513a-3p hsa-miR-513a-5p hsa-miR-513c-3p hsa-miR-517a-3p hsa-miR-517c-3p hsa-miR-518c-5p hsa-miR-519a-3p hsa-miR-519b-3p hsa-miR-519c-3p hsa-miR-519d-3p hsa-miR-520a-3p hsa-miR-520a-5p hsa-miR-520b-3p hsa-miR-520c-3p hsa-miR-520d-3p hsa-miR-520e-3p hsa-miR-520f-3p hsa-miR-525-5p hsa-miR-526b-3p hsa-miR-548an hsa-miR-548au-3p
hsa-miR-548az-5p hsa-miR-548e-5p hsa-miR-548t-5p hsa-miR-552-5p hsa-miR-5586-3p hsa-miR-5586-5p hsa-miR-562 hsa-miR-5685 hsa-miR-5697 hsa-miR-571 hsa-miR-575 hsa-miR-5787 hsa-miR-6077 hsa-miR-6124 hsa-miR-615-3p hsa-miR-629-3p hsa-miR-636 hsa-miR-637 hsa-miR-641 hsa-miR-650 hsa-miR-6504-5p hsa-miR-6511a-5p hsa-miR-6512-3p hsa-miR-652-5p hsa-miR-6720-5p
hsa-miR-6731-5p hsa-miR-6744-5p hsa-miR-6751-5p hsa-miR-676-3p hsa-miR-6764-3p hsa-miR-6777-5p hsa-miR-6781-3p hsa-miR-6795-5p hsa-miR-6803-5p hsa-miR-6807-3p hsa-miR-6808-5p hsa-miR-6809-3p hsa-miR-6817-3p hsa-miR-6824-3p hsa-miR-6832-3p hsa-miR-6833-3p hsa-miR-6835-3p hsa-miR-6838-5p hsa-miR-6842-3p hsa-miR-6846-5p hsa-miR-6848-5p hsa-miR-6849-3p hsa-miR-6858-3p hsa-miR-6867-3p hsa-miR-6868-3p
hsa-miR-6873-3p hsa-miR-6875-3p hsa-miR-6884-5p hsa-miR-6885-5p hsa-miR-6887-5p hsa-miR-6889-5p hsa-miR-6893-5p hsa-miR-7-5p hsa-miR-7109-5p hsa-miR-7110-3p hsa-miR-7112-3p hsa-miR-7113-3p hsa-miR-7156-3p hsa-miR-7157-5p hsa-miR-744-5p hsa-miR-758-3p hsa-miR-7855-5p hsa-miR-8064 hsa-miR-8085 hsa-miR-8485 hsa-miR-873-5p hsa-miR-890 hsa-miR-9-5p hsa-miR-922 hsa-miR-92a-3p
hsa-miR-92b-3p hsa-miR-93-5p hsa-miR-940 hsa-miR-96-5p
